GOBP_POSITIVE_REGULATION_OF_CIRCADIAN_RHYTHM
Homo sapiens, MSigDB 2026.2.Hs, GO biological process

positive regulation of circadian rhythm

Exact source: GO:0042753

Members (19):
BMAL2, THRAP3, NLGN1, CLOCK, RORA, BTRC, PTGER1, MTNR1B, FBXW11, CRH, NPS, GHRHR, RORC, NKX2-1, GHRH, BMAL1, KAT5, GHRL, ADORA2A
